Organism: Homo sapiens
Source: Enrichr library Rare Diseases AutoRIF ARCHS4 Predictions
Set type: genes associated with a disease
Resource: https://amp.pharm.mssm.edu/geneshot/

Genes (200):
ABRA AC013461.1 ACO2 ACTA1 ACTN2 ACTN3 ADPRHL1 ADSS1 AGL ALPK3 AMPD1 ANKRD2 ANKRD23 APOBEC2 ART1 ASB10 ASB2 ASB5 ATP2A1 ATP2A2 BIN1 BTBD1 C10orf71 CA3 CACNA1S
CACNG1 CALML6 CAND2 CASQ1 CASQ2 CAVIN4 CH17-472G23.4 CKM CKMT2 CLCN1 CLIC5 CMYA5 COQ8A CORO6 COX6A2 CRAT CSRP3 CYB5R1 DCAF6 DES DHRS7C DNASE1L1 DUSP13B DUSP29 DVL1
EHBP1L1 ENO3 ESRRA FBP2 FBXO40 FHL1 FHL3 FITM1 FLII FXYD1 FYCO1 GPD1L GYS1 HHATL HJV HRC HSPB2-C11orf52 HSPB6 HSPB7 HSPB8 ITGA7 JPH1 JPH2 KCNJ12 KIF13A
KIF1C KLHL31 KLHL38 KLHL40 KLHL41 LDB3 LDHD LMOD2 LRRC14B LRRC2 LRRC20 LRRC39 MAP4 MAPKAPK2 MB MFN2 MYADML2 MYBPC1 MYBPC2 MYF6 MYH1 MYH2 MYH7 MYL1 MYL11
MYL3 MYLK2 MYO18A MYO18B MYOM1 MYOM2 MYOM3 MYOT MYOZ1 MYOZ2 MYOZ3 MYPN NEB NFE2L1 NRAP NT5C1A OBSCN OGDH OPTN PACSIN3 PDE4DIP PDLIM3 PEBP4 PERM1 PFKFB1
PFKM PGAM2 PGM1 PHKA1 PLEKHM2 PLPP7 PPDPFL PPP1R3A PPP1R3C PRKACA PRKAG3 PROB1 PTP4A3 PYGM RBM24 RP11-766F14.2 RPL3L RPL7P3 RTN2 RYR1 S100A1 SCN4A SEMA6C SGCA SGCG
SH3BGR SHISA4 SLC20A2 SLC25A4 SLN SMCO1 SMPX SMTNL1 SMTNL2 SMYD1 SNTA1 SPEG SRL SRPK3 STAC3 STBD1 STYXL2 SVIL SYNM SYNPO SYNPO2L SYPL2 TCAP TCEA3 TMEM38A
TMEM52 TMOD4 TNNC1 TNNC2 TNNI1 TNNI2 TNNT1 TNNT3 TPM2 TRDN TRIM54 TRIM63 TRIP10 TTN TXLNB UCP3 UNC45B USP13 VGLL2 WI2-1896O14.1 XIRP1 XIRP2 YBX3 YIPF7 ZBTB47

Gene list: Laing distal myopathy
